Organism: Homo sapiens
Source: TFLink, small- and large-scale evidence (part 2 of 3)

Targets, continued:
GPR146 GPR155 GPR158 GPR160 GPR17 GPR173 GPR176 GPR180 GPR19 GPR3 GPR35 GPR37 GPR37L1 GPR39 GPR6 GPR63 GPR75 GPR83 GPR85 GPRC5A GPRC5B GPRC5C GPRIN1 GPS1 GPS2
GPSM1 GPSM2 GPSM3 GPT2 GPX1 GPX2 GPX4 GPX7 GPX8 GRAMD1A GRAMD1C GRAMD2B GRAMD4 GRB10 GRB2 GRB7 GREB1 GREM2 GRHL1 GRHL2 GRHPR GRIA2 GRIA4 GRIFIN GRIK1
GRIK4 GRIN1 GRIN2A GRINA GRK2 GRK3 GRK4 GRK5 GRK6 GRM1 GRM2 GRM3 GRM4 GRM8 GRN GRPEL1 GRPEL2 GRSF1 GRTP1 GRWD1 GSAP GSDMD GSE1 GSK3A GSK3B
GSKIP GSN GSPT1 GSR GSS GSTA4 GSTCD GSTK1 GSTM3 GSTM4 GSTO1 GSTO2 GSTP1 GSTZ1 GTF2A1 GTF2A2 GTF2B GTF2E1 GTF2E2 GTF2F2 GTF2H1 GTF2H2C GTF2H3 GTF2H5 GTF2IRD1
GTF2IRD2B GTF3A GTF3C1 GTF3C2 GTF3C3 GTF3C4 GTF3C5 GTF3C6 GTPBP1 GTPBP10 GTPBP2 GTPBP3 GTPBP4 GTPBP6 GTPBP8 GTSE1 GUCA2A GUCD1 GUCY1B1 GUF1 GUK1 GULP1 GUSB GVQW1 GVQW3
GXYLT1 GXYLT2 GYG1 GYPC GYS1 GZF1 H1-0 H1-1 H1-10 H1-4 H2AC11 H2AC18 H2AC20 H2AC21 H2AC25 H2AC4 H2AC6 H2AJ H2AX H2AZ2 H2BC11 H2BC13 H2BC14 H2BC17 H2BC21
H2BC26 H2BC4 H2BC5 H3-3A H3C1 H3C15 H4C1 H6PD HAAO HABP4 HACD1 HACD2 HACD3 HACD4 HACE1 HACL2 HADH HADHA HADHB HAGH HAGHL HAL HAND2 HAPLN1 HAPSTR1
HARBI1 HARS1 HARS2 HAS2 HAS3 HASPIN HAT1 HAUS2 HAUS3 HAUS4 HAUS5 HAUS6 HAUS7 HAUS8 HAVCR1 HAVCR2 HAX1 HBP1 HBS1L HCAR1 HCCS HCFC1 HCFC1R1 HCFC2 HCN3
HCRTR1 HDAC1 HDAC10 HDAC11 HDAC2 HDAC3 HDAC4 HDAC5 HDAC6 HDAC7 HDAC9 HDDC3 HDGF HDGFL2 HDGFL3 HDHD2 HDHD3 HDHD5 HDIP1 HDLBP HEATR5A HEATR5B HEBP1 HEBP2 HECA
HECTD1 HECTD2 HECTD4 HECW1 HECW2 HEG1 HELB HELLS HELQ HELT HELZ HEMK1 HEMK2 HEPH HEPHL1 HERC1 HERC3 HERC4 HERC5 HERC6 HERPUD1 HERPUD2 HES1 HES4 HES6
HEXA HEXB HEXD HEXIM1 HEXIM2 HEY1 HEY2 HFM1 HGD HGFAC HGH1 HGS HGSNAT HHAT HHATL HHEX HIBADH HIBCH HIC1 HID1 HIF1A HIF1AN HIGD1A HIGD2A HIGD2B
HIKESHI HILPDA HINFP HINT1 HINT2 HINT3 HIP1 HIPK1 HIPK2 HIPK3 HIRA HIRIP3 HIVEP1 HIVEP2 HIVEP3 HJURP HK1 HK2 HLA-DMA HLA-F HLCS HLF HLTF HLX HM13
HMBOX1 HMBS HMCES HMCN1 HMG20A HMG20B HMGA1 HMGA2 HMGB1 HMGB2 HMGCL HMGCLL1 HMGCR HMGCS1 HMGN1 HMGN2 HMGN3 HMGN4 HMGXB3 HMGXB4 HMMR HMOX1 HMOX2 HMX3 HNF1A
HNF4A HNMT HNRNPA0 HNRNPA1 HNRNPA2B1 HNRNPA3 HNRNPAB HNRNPC HNRNPD HNRNPDL HNRNPF HNRNPH1 HNRNPH2 HNRNPK HNRNPL HNRNPLL HNRNPM HNRNPR HNRNPU HNRNPUL1 HNRNPUL2 HNRNPUL2-BSCL2 HOMER1 HOMER2 HOMER3
HOMEZ HOOK2 HOOK3 HORMAD2 HOXA1 HOXA10 HOXA13 HOXA3 HOXA4 HOXA5 HOXA7 HOXA9 HOXB5 HOXB7 HOXC10 HOXC4 HOXC5 HOXC6 HOXC8 HOXC9 HOXD1 HOXD11 HOXD8 HP1BP3 HPCAL1
HPCAL4 HPD HPF1 HPGD HPN HPRT1 HPS1 HPS3 HPS4 HPS5 HPS6 HRAS HRC HRCT1 HRH1 HROB HS1BP3 HS3ST2 HS3ST3A1 HS3ST3B1 HS3ST5 HS3ST6 HSBP1 HSBP1L1 HSCB
HSD11B1L HSD11B2 HSD17B10 HSD17B11 HSD17B12 HSD17B2 HSD17B4 HSD17B6 HSDL1 HSDL2 HSF1 HSF2 HSF2BP HSF4 HSH2D HSP90AA1 HSP90AB1 HSP90B1 HSPA12A HSPA14 HSPA1A HSPA1B HSPA1L HSPA2 HSPA4
HSPA4L HSPA5 HSPA6 HSPA8 HSPA9 HSPB1 HSPB3 HSPB6 HSPB8 HSPBAP1 HSPBP1 HSPD1 HSPE1 HSPE1-MOB4 HSPG2 HSPH1 HTATIP2 HTD2 HTR1B HTR5A HTRA1 HTRA2 HTT HUNK HUS1
HUWE1 HYAL2 HYAL3 HYCC1 HYCC2 HYI HYKK HYLS1 HYOU1 HYPK IARS1 IARS2 IBA57 IBTK ICA1L ICAM1 ICAM3 ICAM5 ICE1 ICE2 ICMT ID1 ID2 ID3 IDE
IDH1 IDH3A IDH3B IDH3G IDI1 IDNK IDS IDUA IER2 IER3 IER3IP1 IER5 IER5L IFFO1 IFFO2 IFI27L1 IFITM10 IFITM2 IFNAR1 IFNAR2 IFNGR1 IFRD1 IFRD2 IFT122 IFT140
IFT20 IFT22 IFT25 IFT27 IFT38 IFT46 IFT52 IFT56 IFT70A IFT70B IFT74 IFT80 IFT88 IGBP1 IGDCC3 IGDCC4 IGF1R IGF2 IGF2BP1 IGF2BP2 IGF2BP3 IGF2R IGFBP1 IGFBP3 IGFBP6
IGFBP7 IGFL4 IGFLR1 IGHMBP2 IGSF11 IK IKBIP IKBKB IKBKE IKBKG IKZF2 IKZF3 IKZF4 IKZF5 IL10RB IL11 IL11RA IL12A IL13RA1 IL15 IL17B IL17D IL17RA IL17RB IL17RD
IL18R1 IL1B IL1R1 IL1RAP IL1RN IL20RA IL21R IL32 IL34 IL40 IL4I1 IL4R IL5 IL5RA IL6 IL6R IL6ST ILDR2 ILF2 ILF3 ILK ILKAP ILRUN IMMP2L IMMT
IMP4 IMPA1 IMPA2 IMPACT IMPDH1 IMPDH2 INAFM1 INAFM2 INAVA INCA1 INF2 ING1 ING2 ING3 ING4 ING5 INHA INHBA INHBE INIP INKA2 INO80 INO80B INO80B-WBP1 INO80C
INO80D INO80E INPP1 INPP4A INPP4B INPP5A INPP5B INPP5D INPP5E INPP5F INPP5K INPPL1 INSIG1 INSIG2 INSL3 INSL6 INSM2 INSR INSYN2A INTS1 INTS10 INTS11 INTS12 INTS13 INTS14
INTS15 INTS3 INTS4 INTS5 INTS6 INTS8 INTS9 INTU INVS IP6K1 IP6K2 IPMK IPO11 IPO13 IPO4 IPO5 IPO7 IPO8 IPPK IQANK1 IQCB1 IQCE IQCH IQCK IQCN
IQGAP1 IQGAP2 IQGAP3 IQSEC1 IQUB IRAG1 IRAK1 IRAK2 IRAK4 IREB2 IRF1 IRF2 IRF2BP1 IRF2BP2 IRF2BPL IRF3 IRF5 IRF6 IRF7 IRF8 IRF9 IRGQ IRS1 IRX1 IRX3
IRX5 ISCA1 ISCA2 ISG15 ISG20 ISG20L2 ISL2 ISLR2 ISM1 ISOC2 IST1 ISY1 ISYNA1 ITCH ITFG1 ITFG2 ITGA2 ITGA3 ITGA4 ITGA5 ITGA6 ITGA7 ITGAE ITGAL ITGAV
ITGB1 ITGB1BP1 ITGB2 ITGB3BP ITGB4 ITGB5 ITGB8 ITIH1 ITIH3 ITIH4 ITK ITM2C ITPA ITPK1 ITPKB ITPKC ITPR1 ITPR2 ITPR3 ITPRID2 ITPRIP ITPRIPL2 ITSN1 ITSN2 IVD
IYD IZUMO2 IZUMO4 JADE1 JADE2 JADE3 JAG1 JAG2 JAGN1 JAK1 JAK2 JAK3 JAM3 JARID2 JAZF1 JCHAIN JDP2 JKAMP JMJD1C JMJD4 JMJD6 JMJD7 JMY JOSD1 JOSD2
JPH1 JPT1 JPT2 JRK JRKL JSRP1 JTB JUN JUNB JUND JUP KALRN KANK1 KANK2 KANK3 KANSL1 KANSL1L KANSL2 KANSL3 KANTR KARS1 KAT14 KAT2B KAT5 KAT6A
KAT6B KAT7 KAT8 KATNA1 KATNAL2 KATNB1 KATNBL1 KATNIP KAZALD1 KAZN KBTBD11 KBTBD2 KBTBD3 KBTBD4 KBTBD6 KBTBD7 KBTBD8 KCMF1 KCNAB1 KCNAB2 KCNB1 KCNC4 KCNG3 KCNH1 KCNH3
KCNH4 KCNH5 KCNH6 KCNIP2 KCNIP3 KCNIP4 KCNJ11 KCNJ15 KCNJ2 KCNJ3 KCNK12 KCNK13 KCNK2 KCNK4 KCNK6 KCNMA1 KCNMB4 KCNN2 KCNN4 KCNQ2 KCNQ4 KCNS2 KCNS3 KCTD1 KCTD10
KCTD11 KCTD12 KCTD13 KCTD14 KCTD15 KCTD16 KCTD17 KCTD18 KCTD2 KCTD20 KCTD21 KCTD3 KCTD5 KCTD6 KCTD7 KCTD9 KDELR1 KDELR2 KDELR3 KDM1A KDM1B KDM2A KDM2B KDM3A KDM3B
KDM4A KDM4B KDM4C KDM4D KDM5A KDM5B KDM5C KDM6A KDM6B KDM7A KDM8 KDSR KEAP1 KGD4 KHDC1 KHDC4 KHDRBS1 KHDRBS2 KHDRBS3 KHK KHNYN KHSRP KIAA0232 KIAA0319 KIAA0319L
KIAA0586 KIAA0753 KIAA0825 KIAA0930 KIAA1191 KIAA1217 KIAA1328 KIAA1549 KIAA1586 KIAA1614 KIAA1671 KIAA1958 KIAA2012 KIAA2013 KICS2 KIDINS220 KIF11 KIF12 KIF14 KIF16B KIF17 KIF18A KIF18B KIF1B KIF1C
KIF20B KIF21A KIF22 KIF23 KIF26A KIF26B KIF27 KIF2A KIF2C KIF3A KIF3B KIF4A KIF4B KIF5B KIF9 KIFBP KIFC1 KIFC2 KIFC3 KIN KIRREL2 KIRREL3 KITLG KIZ KLB
KLC1 KLC2 KLC4 KLF10 KLF11 KLF13 KLF16 KLF2 KLF3 KLF4 KLF5 KLF6 KLF7 KLHDC10 KLHDC2 KLHDC3 KLHDC4 KLHDC8B KLHDC9 KLHL11 KLHL12 KLHL17 KLHL18 KLHL20 KLHL21
KLHL23 KLHL24 KLHL26 KLHL27 KLHL28 KLHL32 KLHL35 KLHL36 KLHL41 KLHL42 KLHL7 KLHL9 KLK6 KLLN KLRD1 KLRG1 KMT2A KMT2B KMT2C KMT2D KMT2E KMT5A KMT5B KMT5C KNL1
KNOP1 KNSTRN KNTC1 KPNA1 KPNA2 KPNA3 KPNA4 KPNA5 KPNA7 KPNB1 KPTN KRABD2 KRABD3 KRABD4 KRAS KRCC1 KRI1 KRIT1 KRR1 KRT10 KRT10-AS1 KRT15 KRT17 KRT18 KRT19
KRT23 KRT34 KRT6C KRT7 KRT8 KRT80 KRT81 KRTAP2-3 KRTAP2-4 KRTAP3-1 KRTAP5-7 KRTCAP2 KSR1 KTI12 KTN1 KXD1 KYAT1 KYAT3 KYNU L2HGDH L3HYPDH L3MBTL1 L3MBTL2 L3MBTL3 LACC1
LACTB2 LAD1 LAIR1 LAMA2 LAMA3 LAMA4 LAMA5 LAMB1 LAMB3 LAMC1 LAMC2 LAMP1 LAMP2 LAMTOR1 LAMTOR2 LAMTOR3 LAMTOR4 LAMTOR5 LANCL2 LAP3 LAPTM4A LAPTM4B LARGE1 LARGE2 LARP1
LARP1B LARP4B LARP6 LARP7 LARS1 LARS2 LAS1L LASP1 LATS1 LATS2 LAYN LBR LBX1 LBX2 LCA5 LCA5L LCAT LCK LCLAT1 LCMT1 LCMT2 LCN15 LCN8 LCNL1 LCOR
LCORL LDAF1 LDAH LDB1 LDB2 LDHA LDHD LDLR LDLRAD3 LDLRAD4 LDLRAP1 LDOC1 LEAP2 LEF1 LEFTY1 LEKR1 LEMD1 LEMD2 LEMD3 LENG1 LENG8 LEPR LEPROT LEPROTL1 LETM1
LETM2 LETMD1 LFNG LGALS1 LGALS3 LGALS3BP LGALS8 LGALS9 LGALSL LGMN LGR4 LGR5 LHCGR LHFPL2 LHFPL4 LHFPL5 LHFPL6 LHPP LHX2 LHX4 LHX6 LIAT1 LIF LIFR LIG1
LIG3 LIG4 LIM2 LIMA1 LIMCH1 LIMD1 LIMD2 LIMK1 LIMK2 LIMS1 LIMS2 LIN28B LIN37 LIN52 LIN54 LIN7B LIN7C LINC02961 LINC03040 LINS1 LIPT1 LIPT2 LITAF LLGL1 LLGL2
LLPH LMAN1 LMAN1L LMAN2 LMBR1 LMBR1L LMBRD1 LMBRD2 LMCD1 LMF1 LMF2 LMLN LMNA LMNB1 LMNB2 LMNTD2 LMO4 LMO7 LMTK2 LMTK3 LMX1A LMX1B LNP1 LNPEP LNPK
LNX2 LOC100505841 LOC102724159 LOC102724560 LOC441493 LOC645967 LOC730098 LONP1 LONP2 LONRF1 LONRF3 LOX LOXL1 LOXL2 LOXL3 LPAR1 LPAR5 LPAR6 LPCAT1 LPCAT2 LPCAT3 LPCAT4 LPGAT1 LPIN1 LPIN2
LPL LPP LPXN LRATD1 LRATD2 LRBA LRCH1 LRCH4 LRFN2 LRG1 LRIF1 LRIG1 LRMDA LRP1 LRP10 LRP11 LRP12 LRP2BP LRP3 LRP5L LRP6 LRP8 LRPAP1 LRPPRC LRR1
LRRC1 LRRC14 LRRC2 LRRC23 LRRC27 LRRC28 LRRC31 LRRC32 LRRC34 LRRC37A3 LRRC37B LRRC4 LRRC40 LRRC41 LRRC42 LRRC45 LRRC46 LRRC47 LRRC49 LRRC56 LRRC57 LRRC58 LRRC59 LRRC61 LRRC7
LRRC71 LRRC74B LRRC75B LRRC8A LRRC8B LRRC8C LRRC8D LRRC8E LRRC9 LRRCC1 LRRD1 LRRFIP1 LRRFIP2 LRRIQ3 LRRK1 LRRK2 LRSAM1 LRTM1 LRTOMT LRWD1 LSAMP LSG1 LSM1 LSM11 LSM12
LSM14A LSM14B LSM2 LSM4 LSM5 LSM7 LSM8 LSP1 LSR LSS LTA4H LTAP1 LTB4R2 LTBP1 LTBP2 LTBP3 LTBP4 LTBR LTN1 LTO1 LTV1 LUC7L LUC7L2 LUC7L3 LUM
LURAP1 LURAP1L LUZP1 LUZP2 LY6E LY6G5C LY6G6E LY6K LYAR LYNX1 LYPD5 LYPD6 LYPLA1 LYPLA2 LYPLAL1 LYRM1 LYRM2 LYRM4 LYRM7 LYRM9 LYSET LYSMD1 LYSMD2 LYSMD3 LYSMD4
LYST LYVE1 LYZ LZIC LZTFL1 LZTR1 LZTS2 LZTS3 M1AP M6PR MAB21L3 MACC1 MACF1 MACIR MACO1 MACROD1 MACROD2 MACROH2A1 MAD1L1 MAD2L1 MAD2L1BP MAD2L2 MADCAM1 MADD MAEA
MAF MAF1 MAFA MAFB MAFF MAFG MAFK MAGED1 MAGED2 MAGEF1 MAGI1 MAGI2 MAGI3 MAGIX MAGOH MAIP1 MAK MAK16 MALSU1 MALT1 MAML1 MAML2 MAML3 MAN1A1 MAN1A2
MAN1B1 MAN2A1 MAN2A2 MAN2B1 MAN2B2 MAN2C1 MANBA MANBAL MANEAL MANF MANSC1 MAP1A MAP1B MAP1LC3A MAP1LC3B MAP1LC3B2 MAP1S MAP2 MAP2K1 MAP2K2 MAP2K3 MAP2K5 MAP2K6 MAP2K7 MAP3K1
MAP3K10 MAP3K11 MAP3K12 MAP3K13 MAP3K14 MAP3K20 MAP3K3 MAP3K5 MAP3K6 MAP3K7 MAP3K7CL MAP3K8 MAP3K9 MAP4 MAP4K2 MAP4K3 MAP4K4 MAP4K5 MAP6 MAP6D1 MAP7 MAP7D1 MAP7D2 MAP7D3 MAPDA
MAPK1 MAPK10 MAPK11 MAPK12 MAPK13 MAPK14 MAPK1IP1L MAPK3 MAPK4 MAPK6 MAPK7 MAPK8 MAPK8IP1 MAPK8IP2 MAPK8IP3 MAPK9 MAPKAP1 MAPKAPK3 MAPKBP1 MAPRE2 MAPRE3 MAPT MARCHF10 MARCHF2 MARCHF4
MARCHF5 MARCHF6 MARCHF7 MARCHF8 MARCHF9 MARCKS MARCKSL1 MARF1 MARK1 MARK2 MARK3 MARK4 MARS1 MARVELD1 MARVELD2 MASP1 MAST1 MAST2 MAST3 MAST4 MASTL MAT2A MAT2B MATCAP1 MATCAP2
MATN1 MATN2 MATN3 MATN4 MATR3 MAU2 MAX MAZ MB21D2 MBD1 MBD2 MBD3 MBD3L1 MBD4 MBD5 MBD6 MBL2 MBLAC1 MBLAC2 MBNL1 MBNL3 MBOAT2 MBOAT7 MBP MBTD1
MBTPS1 MBTPS2 MC3R MC5R MCAT MCC MCCC1 MCCC2 MCEE MCF2L MCF2L2 MCFD2 MCHR1 MCL1 MCM10 MCM2 MCM3 MCM3AP MCM4 MCM5 MCM6 MCM7 MCM8 MCM9 MCMBP
MCMDC2 MCOLN1 MCPH1 MCRIP1 MCRIP2 MCRS1 MCTP1 MCTP2 MCTS1 MCU MCUB MDC1 MDFIC MDGA1 MDGA2 MDH2 MDK MDM2 MDM4 MDN1 ME1 ME2 ME3 MEA1 MEAF6
MEAK7 MECOM MECP2 MECR MED1 MED10 MED11 MED12 MED13 MED13L MED14 MED15 MED16 MED17 MED18 MED20 MED22 MED23 MED24 MED25 MED26 MED28 MED29 MED30 MED31
MED4 MED6 MED7 MED8 MED9 MEF2A MEF2B MEF2C MEF2D MEGF10 MEGF8 MEGF9 MEIS1 MEIS2 MEIS3 MELK MELTF MEMO1 MEN1 MEPCE MERTK MESD MEST MET METAP1D
METAP2 METRN METRNL METTL1 METTL13 METTL14 METTL15 METTL17 METTL18 METTL21A METTL22 METTL23 METTL25B METTL26 METTL2A METTL2B METTL3 METTL5 METTL6 METTL8 METTL9 MEX3B MEX3C MEX3D MFAP1
MFAP2 MFAP3 MFAP3L MFF MFGE8 MFN1 MFN2 MFNG MFSD1 MFSD11 MFSD12 MFSD2A MFSD6 MFSD8 MGA MGAT1 MGAT4B MGAT5 MGAT5B MGLL MGME1 MGMT MGRN1 MGST1 MGST2
MGST3 MIA2 MIA3 MIB1 MIB2 MICAL1 MICAL2 MICAL3 MICALL1 MICALL2 MICB MICOS10 MICOS10-NBL1 MICOS13 MICU1 MICU2 MICU3 MIDEAS MIDN MIEF1 MIEF2 MIEN1 MIER1 MIER2 MIER3
MIF MIF4GD MIGA1 MIGA2 MIIP MIMS1 MIMS2 MINAR1 MINDY1 MINDY2 MINDY3 MINDY4 MINK1 MINPP1 MIOS MIPEP MIR1915HG MIR9-1HG MIS12 MIS18BP1 MISFA MISO1 MISP3 MITD1 MITF
MIX23 MIXL1 MKI67 MKKS MKLN1 MKNK1 MKNK2 MKRN1 MKRN2 MKRN3 MKS1 MKX MLEC MLF2 MLH1 MLH3 MLLT1 MLLT10 MLLT3 MLLT6 MLPH MLST8 MLX MLXIP MLXIPL
MLYCD MMAB MMACHC MMADHC MMD MME MMP1 MMP11 MMP14 MMP15 MMP16 MMP19 MMP2 MMP24OS MMRN2 MMS19 MMUT MNAT1 MND1 MNS1 MNT MOAP1 MOB1A MOB1B MOB3A
MOB3C MOB4 MOCOS MOCS1 MOCS2 MOGAT3 MOGS MOK MON1A MON1B MON2 MORC2 MORC3 MORC4 MORF4L1 MORF4L2 MORN1 MORN2 MORN4 MORN5 MOSMO MOSPD1 MOSPD2 MOSPD3 MOV10
MPC1 MPC2 MPDZ MPG MPHOSPH10 MPHOSPH6 MPHOSPH8 MPHOSPH9 MPI MPIG6B MPLKIP MPND MPP1 MPP2 MPP3 MPP7 MPPE1 MPPED2 MPRIP MPST MPV17 MPV17L MPV17L2 MPZL1 MPZL3
MRAS MRE11 MRFAP1 MRGBP MRGPRF MRGPRX4 MRLN MRM1 MRM2 MRNIP MROH1 MROH8 MRPL1 MRPL10 MRPL11 MRPL12 MRPL15 MRPL16 MRPL17 MRPL18 MRPL19 MRPL20 MRPL21 MRPL22 MRPL24
MRPL27 MRPL28 MRPL3 MRPL30 MRPL33 MRPL34 MRPL35 MRPL36 MRPL37 MRPL38 MRPL39 MRPL4 MRPL40 MRPL41 MRPL43 MRPL44 MRPL45 MRPL46 MRPL47 MRPL48 MRPL49 MRPL50 MRPL51 MRPL52 MRPL53
MRPL54 MRPL55 MRPL57 MRPL58 MRPL9 MRPS10 MRPS11 MRPS12 MRPS14 MRPS15 MRPS16 MRPS17 MRPS18A MRPS18B MRPS18C MRPS2 MRPS21 MRPS23 MRPS24 MRPS25 MRPS26 MRPS27 MRPS28 MRPS30 MRPS31
MRPS33 MRPS34 MRPS35 MRPS5 MRPS6 MRPS7 MRPS9 MRRF MRS2 MRTFA MRTFB MRTO4 MSANTD2 MSANTD3 MSANTD4 MSH2 MSH3 MSH5 MSH6 MSI1 MSI2 MSL1 MSL2 MSL3 MSLN
MSLNL MSMO1 MSMP MSRA MSRB1 MST1 MST1R MSTO1 MSX1 MSX2 MT-ATP6 MT-ATP8 MT-CO3 MT-ND5 MT1E MT1H MT1M MT1X MT2A MTA1 MTA2 MTA3 MTAP MTARC1 MTCH1
MTCH2 MTCL1 MTCL2 MTCL3 MTDH MTERF1 MTERF2 MTERF3 MTERF4 MTF1 MTF2 MTFMT MTFP1 MTFR1 MTFR1L MTG1 MTG2 MTHFD1 MTHFD1L MTHFD2 MTHFD2L MTHFR MTHFS MTHFSD MTIF2
MTIF3 MTLN MTMR10 MTMR12 MTMR14 MTMR2 MTMR3 MTMR4 MTMR7 MTMR9 MTNAP1 MTOR MTPN MTR MTRES1 MTREX MTRF1 MTRF1L MTRFR MTSS1 MTSS2 MTTP MTUS1 MTX1 MTX2
MTX3 MUC1 MUC13 MUL1 MUS81 MUTYH MVB12A MVB12B MVD MVK MX1 MXD1 MXD3 MXD4 MXI1 MXRA7 MXRA8 MYADM MYB MYBBP1A MYBL1 MYBL2 MYBPC1 MYC MYCBP
MYCBP2 MYCBPAP MYCL MYD88 MYDGF MYEF2 MYG1 MYH10 MYH9 MYL11 MYL12A MYL12B MYL5 MYL6B MYL9 MYLIP MYLK MYNN MYO10 MYO15B MYO18A MYO18B MYO19 MYO1B MYO1C
MYO1D MYO1E MYO1F MYO3A MYO5A MYO5B MYO5C MYO6 MYO7B MYO9A MYO9B MYOCD MYOM2 MYOM3 MYORG MYOZ3 MYPOP MYSM1 MZF1 MZT1 MZT2A MZT2B N4BP1 N4BP2 N4BP2L1
N4BP2L2 NAA16 NAA20 NAA25 NAA30 NAA35 NAA38 NAA40 NAA50 NAA60 NAA80 NAALAD2 NAB1 NAB2 NABP1 NABP2 NACA NACAD NACC2 NADK NADK2 NAE1 NAF1 NAGA NAGK
NAGLU NAGPA NAGS NAIF1 NALF2 NAMPT NANP NANS NAP1L1 NAP1L4 NAPA NAPB NAPEPLD NAPG NARF NARS1 NARS2 NASP NAT14 NAT8 NAT9 NATD1 NAV1 NAV2 NAXD
NAXE NBAS NBEA NBEAL1 NBEAL2 NBL1 NBN NBPF1 NBPF11 NBPF12 NBPF14 NBPF15 NBPF19 NBPF3 NBPF9 NBR1 NCALD NCAPD2 NCAPD3 NCAPG NCAPG2 NCAPH NCAPH2 NCBP1 NCBP2
NCBP2AS2 NCBP3 NCDN NCEH1 NCK1 NCK2 NCKAP5L NCKIPSD NCLN NCOA1 NCOA2 NCOA3 NCOA4 NCOA5 NCOA6 NCOA7 NCOR1 NCOR2 NCR3LG1 NCSTN NDC1 NDE1 NDEL1 NDFIP2 NDOR1
NDRG1 NDRG2 NDRG3 NDRG4 NDST1 NDST2 NDST3 NDUFA1 NDUFA10 NDUFA11 NDUFA12 NDUFA13 NDUFA2 NDUFA3 NDUFA5 NDUFA6 NDUFA7 NDUFA8 NDUFAB1 NDUFAF1 NDUFAF3 NDUFAF4 NDUFAF5 NDUFAF6 NDUFAF7
NDUFAF8 NDUFB1 NDUFB10 NDUFB11 NDUFB2 NDUFB3 NDUFB5 NDUFB6 NDUFB7 NDUFB9 NDUFC1 NDUFC2 NDUFC2-KCTD14 NDUFS1 NDUFS2 NDUFS3 NDUFS4 NDUFS5 NDUFS6 NDUFS7 NDUFS8 NDUFV1 NDUFV2 NDUFV3 NECAB1
NECAB3 NECAP1 NECAP2 NECTIN1 NECTIN3 NEDD1 NEDD4 NEDD4L NEFM NEGR1 NEIL2 NEIL3 NEK10 NEK11 NEK2 NEK3 NEK4 NEK5 NEK6 NEK7 NEK8 NEK9 NELFA NELFB NELFCD
NELFE NELL2 NEMF NEMP1 NEMP2 NENF NEO1 NES NET1 NETO2 NEU1 NEU3 NEURL1 NEURL2 NEURL3 NEUROD4 NEXN NF1 NF2 NFAT5 NFATC1 NFATC2 NFATC2IP NFATC3 NFATC4
NFE2 NFE2L1 NFE2L2 NFIA NFIB NFIC NFIL3 NFKB1 NFKB2 NFKBIA NFKBIB NFKBID NFKBIE NFKBIL1 NFKBIZ NFRKB NFS1 NFU1 NFX1 NFXL1 NFYA NFYB NFYC NGDN NGEF
NGF NGLY1 NGRN NHERF1 NHERF2 NHLRC1 NHLRC3 NHP2 NHS NHSL1 NHSL3 NIBAN2 NIBAN3 NICN1 NID1 NID2 NIF3L1 NIFK NIM1K NIN NINJ1 NINJ2 NIP7 NIPA1 NIPA2
NIPAL1 NIPAL2 NIPAL3 NIPAL4 NIPBL NIPSNAP1 NIPSNAP2 NIPSNAP3B NISCH NIT1 NIT2 NKAIN1 NKAIN2 NKAIN4 NKAP NKAPD1 NKD1 NKIRAS1 NKIRAS2 NKPD1 NKTR NKX2-1 NKX3-1 NKX3-2 NLE1
NLGN1 NLGN2 NLK NLN NLRC5 NLRP10 NLRP14 NLRX1 NMD3 NME1 NME2 NME3 NME6 NME7 NMNAT1 NMRAL1 NMRK1 NMT1 NNMT NNT NOA1 NOAZFP NOB1 NOC2L NOC3L
NOC4L NOCT NOD1 NOD2 NODAL NOL10 NOL11 NOL12 NOL3 NOL4 NOL4L NOL6 NOL7 NOL8 NOL9 NOLC1 NOM1 NOMO3 NONO NOP10 NOP14 NOP16 NOP2 NOP53 NOP56
NOP58 NOP9 NOPCHAP1 NOS1AP NOS3 NOSIP NOSTRIN NOTCH1 NOTCH2 NOTCH2NLA NOTUM NOX4 NOX5 NOXA1 NOXO1 NPAS2 NPAT NPC1 NPC2 NPDC1 NPEPL1 NPEPPS NPHP3 NPHP4 NPHS1
NPIPB2 NPLOC4 NPM1 NPM3 NPPB NPR3 NPRL2 NPRL3 NPTN NPW NQO1 NQO2 NR0B2 NR1D1 NR1D2 NR1H2 NR1H3 NR1I3 NR2C1 NR2C2 NR2E1 NR2F2 NR2F6 NR3C1 NR3C2
NR4A1 NR4A2 NR4A3 NR5A2 NR6A1 NRAS NRBF2 NRBP1 NRBP2 NRDC NRDE2 NREP NRF1 NRG1 NRG4 NRGN NRIP1 NRIP3 NRL NRM NRN1L NRP1 NRP2 NRSN2 NRXN1
NRXN2 NRXN3 NSA2 NSD2 NSD3 NSDHL NSFL1C NSG2 NSL1 NSMAF NSMCE1 NSMCE2 NSMCE3 NSMCE4A NSMF NSRP1 NSUN2 NSUN3 NSUN4 NSUN5 NSUN6 NT5C NT5C1B NT5C3A NT5DC1
NT5DC2 NT5DC3 NT5E NT5M NTAN1 NTAQ1 NTHL1 NTM NTMT1 NTN4 NTNG1 NTNG2 NTPCR NTRK1 NUAK2 NUB1 NUBP1 NUBP2 NUBPL NUCB2 NUCKS1 NUCLEOLIN NUDC NUDCD2 NUDCD3
NUDT1 NUDT11 NUDT13 NUDT16 NUDT16L1 NUDT17 NUDT18 NUDT2 NUDT21 NUDT22 NUDT3 NUDT4 NUDT4B NUDT6 NUDT7 NUDT8 NUDT9 NUF2 NUFIP1 NUFIP2 NUMA1 NUMB NUP107 NUP133 NUP153
NUP155 NUP160 NUP188 NUP205 NUP214 NUP35 NUP37 NUP43 NUP50 NUP54 NUP58 NUP62 NUP85 NUP88 NUP98 NUPR1 NUS1 NUSAP1 NUTF2 NUTM1 NVL NWD1 NXF1 NXN NXPE2
NXPE3 NXPH1 NXPH3 NXPH4 NXT1 NXT2 NYAP1 OAF OARD1 OAS3 OAT OAZ1 OAZ2 OAZ3 OBI1 OBSCN-AS1 OBSL1 OCC1 OCEL1 OCIAD1 OCLN ODAD1 ODAD3 ODAD4 ODC1
ODF2 ODR4 OFD1 OGA OGDH OGDHL OGFOD1 OGFOD2 OGFOD3 OGFR OGFRL1 OGG1 OGT OIP5 OLA1 OLFM1 OLFM2 OLFML2B OLFML3 OLR1 OMA1 OPA1 OPA3 OPLAH OPN3
OPRL1 OPRM1 OPTN ORAI1 ORAI3 ORC1 ORC2 ORC3 ORC4 ORC5 ORC6 ORM1 ORMDL1 ORMDL2 ORMDL3 OSBP OSBP2 OSBPL10 OSBPL11 OSBPL1A OSBPL2 OSBPL3 OSBPL7 OSBPL8 OSBPL9
OSCAR OSCP1 OSER1 OSGEP OSGEPL1 OSGIN2 OSM OSMR OSR2 OST4 OSTC OSTF1 OSTM1 OTOP2 OTP OTUB1 OTUB2 OTUD1 OTUD3 OTUD4 OTUD5 OTUD6B OTUD7B OTULIN OTULINL
OTX1 OVCA2 OVGP1 OVOL2 OXA1L OXCT1 OXLD1 OXNAD1 OXR1 OXSM OXSR1 OXTR P2RX4 P2RX5 P2RX6 P2RY6 P3H2 P3H4 P4HA1 P4HA2 P4HA3 P4HB P4HTM PA2G4 PAAF1
PAAT PABIR1 PABPC1 PABPC1L PABPN1 PACC1 PACRG PACRGL PACS1 PACS2 PACSIN2 PACSIN3 PADI2 PADI4 PAF1 PAFAH1B1 PAFAH1B2 PAFAH1B3 PAFAH2 PAGR1 PAH PAICS PAIP1 PAIP2 PAIP2B
PAK1 PAK1IP1 PAK2 PAK4 PAK6 PALB2 PALD1 PALLD PALM2AKAP2 PALMD PALS1 PALS2 PAM PAMR1 PAN3 PANK1 PANK2 PANK3 PANX1 PANX2 PAOX PAPLN PAPOLA PAPOLB PAPPA
PAPSS1 PAPSS2 PAQR4 PAQR5 PAQR7 PAQR8 PAQR9 PARD3 PARD3B PARD6A PARD6B PARG PARK7 PARL PARM1 PARN PARP1 PARP10 PARP11 PARP12 PARP14 PARP16 PARP2 PARP3 PARP4
PARP6 PARP8 PARP9 PARPBP PARS2 PARVA PASK PATJ PATL1 PATZ1 PAWR PAX6 PAX8 PAXBP1 PAXIP1 PBDC1 PBK PBLD PBRM1 PBX1 PBX2 PBX3 PC PCBD1 PCBD2
PCBP1 PCBP2 PCBP4 PCCA PCCB PCDH1 PCDH10 PCDH18 PCDH9 PCDHA7 PCDHB13 PCDHB2 PCDHB9 PCDHGA5 PCDHGA8 PCDHGB1 PCDHGB2 PCED1A PCF11 PCGF1 PCGF2 PCGF3 PCGF5 PCGF6 PCID2
PCIF1 PCK1 PCLAF PCLO PCM1 PCMT1 PCMTD1 PCMTD2 PCNA PCNP PCNT PCNX1 PCNX4 PCOLCE PCOLCE2 PCSK1 PCSK1N PCSK4 PCSK6 PCSK7 PCSK9 PCTP PCYOX1 PCYT1A PDAP1
PDCD10 PDCD11 PDCD1LG2 PDCD2 PDCD2L PDCD4 PDCD5 PDCD6 PDCD6IP PDCD7 PDCL PDCL2 PDCL3 PDE11A PDE12 PDE1B PDE2A PDE3A PDE3B PDE4A PDE4B PDE4C PDE4D PDE4DIP PDE5A
PDE6D PDE7A PDE8A PDE9A PDF PDGFB PDGFC PDGFD PDGFRA PDGFRB PDHA1 PDHB PDHX PDIA3 PDIA4 PDIA5 PDIA6 PDIK1L PDK1 PDK2 PDK4 PDLIM1 PDLIM2 PDLIM5 PDLIM7
PDP1 PDP2 PDPK1 PDPR PDRG1 PDS5A PDS5B PDSS1 PDXDC1 PDXK PDZD11 PDZD2 PDZD7 PDZD8 PDZK1 PEAK1 PEAK3 PEBP4 PECR PEDS1 PEDS1-UBE2V1 PEF1 PEG10 PELI1 PELI2
PELI3 PELP1 PEMT PEPD PER1 PER2 PER3 PERM1 PERP PES1 PET100 PET117 PEX1 PEX10 PEX11A PEX11G PEX12 PEX14 PEX16 PEX2 PEX26 PEX3 PEX39 PEX5 PEX5L
PEX6 PFAS PFDN1 PFDN2 PFDN4 PFDN5 PFKFB2 PFKFB3 PFKFB4 PFKL PFKM PFKP PFN1 PFN2 PFN4 PGAM1 PGAM5 PGAP1 PGAP2 PGAP3 PGAP4 PGAP6 PGBD1 PGBD2 PGBD3
PGBD4 PGBD5 PGD PGGT1B PGK1 PGM1 PGM2 PGM2L1 PGM3 PGM5 PGP PGPEP1 PGRMC1 PGRMC2 PGS1 PHACTR2 PHACTR4 PHAF1 PHAX PHB1 PHB2 PHC1 PHC2 PHC3 PHETA1
PHETA2 PHF1 PHF10 PHF11 PHF12 PHF13 PHF14 PHF19 PHF20 PHF20L1 PHF21A PHF23 PHF3 PHF5A PHF6 PHF7 PHF8 PHGR1 PHIP PHKA2 PHKB PHKG1 PHKG2 PHLDA1 PHLDA2
PHLDA3 PHLDB1 PHLDB2 PHLDB3 PHLPP1 PHLPP2 PHOSPHO1 PHOSPHO2 PHPT1 PHRF1 PHTF1 PHTF2 PHYH PHYHIP PHYHIPL PHYKPL PI4K2A PI4KA PI4KB PIANP PIAS1 PIAS2 PIAS3 PIAS4 PIBF1
PICALM PICK1 PIDD1 PIERCE1 PIERCE2 PIEZO1 PIF1 PIGA PIGB PIGBOS1 PIGC PIGF PIGG PIGH PIGK PIGL PIGM PIGO PIGP PIGQ PIGS PIGT PIGU PIGV PIGW
PIGX PIH1D1 PIH1D2 PIK3AP1 PIK3C2A PIK3C2B PIK3C3 PIK3CA PIK3CB PIK3CD PIK3IP1 PIK3R1 PIK3R2 PIK3R3 PIK3R4 PIK3R5 PIKFYVE PIM1 PIM2 PIM3 PIMREG PIN1 PIN4 PINX1 PIP4K2B
PIP4K2C PIP4P1 PIP4P2 PIP5K1B PIP5KL1 PIPOX PIR PISD PITHD1 PITPNA PITPNB PITPNC1 PITX1 PITX2 PITX3 PIWIL2 PJA1 PJA2 PJVK PKD1 PKD1L2 PKD2 PKD2L2 PKDCC PKHD1L1
PKIA PKIB PKIG PKLR PKM PKMYT1 PKN1 PKN2 PKN3 PKNOX1 PKP2 PKP3 PKP4 PLA2G15 PLA2G4B PLA2G4C PLA2G6 PLA2R1 PLAA PLAAT3 PLAC8 PLAG1 PLAGL2 PLAT PLAU
PLAUR PLBD2 PLCB1 PLCB3 PLCB4 PLCD1 PLCD3 PLCE1 PLCG1 PLCH1 PLCXD1 PLCXD2 PLCXD3 PLD1 PLD3 PLD4 PLD6 PLEC PLEKHA1 PLEKHA3 PLEKHA6 PLEKHA7 PLEKHA8 PLEKHB1 PLEKHB2
PLEKHD1 PLEKHF1 PLEKHF2 PLEKHG2 PLEKHG3 PLEKHG4 PLEKHG5 PLEKHG6 PLEKHG7 PLEKHH1 PLEKHH2 PLEKHH3 PLEKHJ1 PLEKHM1 PLEKHM2 PLEKHM3 PLEKHN1 PLEKHO1 PLEKHO2 PLG PLGRKT PLIN2 PLIN3 PLK1 PLK2
PLK3 PLK4 PLLP PLOD1 PLOD2 PLOD3 PLP2 PLPBP PLPP1 PLPP3 PLPP4 PLPP5 PLPP6 PLPPR1 PLPPR2 PLPPR5 PLRG1 PLS1 PLS3 PLSCR1 PLSCR2 PLSCR3 PLSCR4 PLXDC1 PLXNA2
PLXNA4 PLXNB1 PLXNB2 PLXND1 PMAIP1 PMEL PMEPA1 PMF1 PMFBP1 PML PMM1 PMM2 PMP22 PMPCA PMPCB PMS1 PMS2 PMVK PNCK PNKD PNKP PNMA1 PNMA8A PNN PNP
PNPLA2 PNPLA3 PNPLA6 PNPLA7 PNPLA8 PNPO PNPT1 PNRC1 PNRC2 POC1A POC1B POC1B-GALNT4 POC5 PODXL2 POFUT1 POFUT2 POFUT3 POFUT4 POGK POGLUT1 POGLUT2 POGZ POLA1 POLA2 POLB
POLD1 POLD2 POLD3 POLD4 POLDIP2 POLDIP3 POLE POLE2 POLE3 POLE4 POLG POLG2 POLH POLI POLK POLL POLM POLN POLQ POLR1A POLR1B POLR1C POLR1D POLR1E POLR1F
POLR1G POLR1H POLR2A POLR2B POLR2C POLR2D POLR2E POLR2F POLR2G POLR2H POLR2I POLR2J POLR2J3 POLR2K POLR2L POLR2M POLR3B POLR3C POLR3D POLR3E POLR3F POLR3G POLR3GL POLR3H POLR3K
POLRMT POM121 POM121C POM121L2 POMGNT1 POMK POMP POMT1 POMT2 PON2 PON3 POP1 POP4 POP5 POP7 POPDC1 POPDC3 POR PORCN POT1 POTEF POU2AF1 POU2AF3 POU2F1 POU2F2
POU2F3 POU6F1 PPA1 PPA2 PPAN PPARA PPARD PPARG PPARGC1A PPAT PPCDC PPCS PPEF1 PPFIA1 PPFIA3 PPFIA4 PPFIBP1 PPFIBP2 PPHLN1 PPIA PPIB PPIC PPID PPIE PPIF
PPIG PPIH PPIL3 PPIL4 PPIL6 PPIP5K2 PPM1A PPM1B PPM1D PPM1F PPM1G PPM1H PPM1J PPM1K PPM1L PPM1M PPM1N PPME1 PPOX PPP1CA PPP1CB PPP1CC PPP1R10 PPP1R11 PPP1R12A
PPP1R12B PPP1R12C PPP1R13B PPP1R13L PPP1R14B PPP1R15B PPP1R16A PPP1R16B PPP1R18 PPP1R1B PPP1R1C PPP1R2 PPP1R21 PPP1R26 PPP1R35 PPP1R37 PPP1R3B PPP1R3C PPP1R3D PPP1R3E PPP1R3F PPP1R42 PPP1R7 PPP1R8 PPP1R9A
PPP1R9B PPP2CA PPP2CB PPP2R1A PPP2R1B PPP2R2A PPP2R2D PPP2R3B PPP2R3C PPP2R5A PPP2R5B PPP2R5C PPP2R5D PPP2R5E PPP3CA PPP3CC PPP3R1 PPP4C PPP4R1 PPP4R2 PPP4R3A PPP4R3B PPP4R4 PPP5C PPP5D1P
PPP6C PPP6R1 PPP6R2 PPP6R3 PPRC1 PPT1 PPT2 PRADC1 PRAME PRC1 PRCC PRCD PRCP PRDM1 PRDM10 PRDM11 PRDM15 PRDM16 PRDM2 PRDM4 PRDM5 PRDM6 PRDM8 PRDX1 PRDX2
PRDX3 PRDX4 PRDX5 PRDX6 PREB PRELID1 PRELID2 PRELID3A PREP PREPL PREX1 PRH1 PRICKLE1 PRICKLE2 PRICKLE3 PRICKLE4 PRIM1 PRIM2 PRIMPOL PRKAA1 PRKAA2 PRKAB1 PRKAB2 PRKACA PRKACB
PRKAG1 PRKAG2 PRKAR1A PRKAR2A PRKCA PRKCD PRKCE PRKCG PRKCH PRKCI PRKCQ PRKCSH PRKCZ PRKD1 PRKD2 PRKD3 PRKDC PRKG1 PRKN PRKRA PRKRIP1 PRLHR PRLR PRMT1 PRMT2
PRMT2IP PRMT3 PRMT5 PRMT6 PRMT7 PRMT9 PRND PRNP PROCA1 PROCR PRODH2 PROKR1 PRORP PROS1 PROSER1 PROSER2 PROSER3 PROX1 PROZ PRP4K PRPF18 PRPF19 PRPF3 PRPF31 PRPF38A
PRPF38B PRPF4 PRPF40A PRPF40B PRPF6 PRPF8 PRPS2 PRPSAP1 PRR11 PRR13 PRR14 PRR14L PRR15 PRR16 PRR18 PRR23A PRR29 PRR3 PRR4 PRR5 PRR5-ARHGAP8 PRR5L PRR7 PRRC1 PRRC2A
PRRG2 PRRT1 PRRT1B PRRT2 PRRT4 PRRX2 PRSS12 PRSS16 PRSS23 PRSS27 PRSS35 PRSS36 PRSS45P PRSS50 PRTFDC1 PRTG PRUNE1 PRUNE2 PRXL2A PRXL2B PRXL2C PSAP PSAT1 PSCA PSD
PSD3 PSD4 PSEN1 PSEN2 PSIP1 PSKH1 PSMA1 PSMA3 PSMA4 PSMA5 PSMA6 PSMA7 PSMB1 PSMB10 PSMB3 PSMB4 PSMB7 PSMB8 PSMB9 PSMC1 PSMC2 PSMC3 PSMC3IP PSMC4 PSMC5
PSMC6 PSMD1 PSMD11 PSMD12 PSMD13 PSMD14 PSMD2 PSMD3 PSMD4 PSMD5 PSMD6 PSMD7 PSMD8 PSMD9 PSME1 PSME3 PSME3IP1 PSME4 PSMF1 PSMG1 PSMG2 PSMG3 PSMG4 PSORS1C1 PSPH
PSRC1 PSTK PSTPIP1 PSTPIP2 PTAFR PTBP1 PTBP2 PTBP3 PTCD1 PTCH1 PTDSS1 PTDSS2 PTEN PTER PTGDR2 PTGER2 PTGER4 PTGES2 PTGES3 PTGES3L PTGFR PTGR1 PTGR2 PTGR3 PTGS2
PTHLH PTK2 PTK2B PTK6 PTK7 PTMA PTMS PTOV1 PTP4A1 PTP4A2 PTPA PTPDC1 PTPMT1 PTPN1 PTPN11 PTPN12 PTPN13 PTPN18 PTPN21 PTPN23 PTPN4 PTPN5 PTPN9 PTPRA PTPRB
PTPRF PTPRG PTPRH PTPRK PTPRM PTPRN PTPRS PTPRU PTPRZ1 PTRH1 PTRH2 PTRHD1 PTS PTTG1 PTTG1IP PUDP PUF60 PUM1 PUM2 PUM3 PURA PURB PUS1 PUS10 PUS7L
PUSL1 PVR PWP1 PWWP2A PWWP2B PWWP3A PXDC1 PXDN PXK PXMP2 PXMP4 PXT1 PXYLP1 PYCR1 PYCR2 PYCR3 PYGB PYGO1 PYGO2 PYM1 PYROXD1 PYROXD2 PYURF QARS1 QDPR
QKI QNG1 QPCT QPCTL QPRT QRICH1 QRICH2 QRSL1 QSER1 QSOX1 QTGAL QTMAN QTRT1 R3HCC1 R3HCC1L R3HDM2 RAB10 RAB11A RAB11B RAB11FIP1 RAB11FIP2 RAB11FIP3 RAB11FIP5 RAB12 RAB13
RAB14 RAB17 RAB18 RAB1A RAB1B RAB20 RAB23 RAB24 RAB25 RAB26 RAB27A RAB27B RAB28 RAB29 RAB2A RAB2B RAB30 RAB31 RAB32 RAB33B RAB34 RAB35 RAB36 RAB37 RAB3A
RAB3C RAB3D RAB3GAP2 RAB3IL1 RAB3IP RAB40B RAB40C RAB42 RAB4A RAB4B RAB5A RAB5B RAB5C RAB5IF RAB6B RAB7A RAB7B RAB8A RAB9A RABAC1 RABEP1 RABEP2 RABEPK RABGAP1L RABGEF1
RABGGTA RABGGTB RABIF RABL2A RABL2B RABL3 RABL6 RAC1 RAC3 RACGAP1 RACK1 RAD1 RAD17 RAD18 RAD21 RAD23A RAD23B RAD50 RAD51 RAD51AP1 RAD51B RAD51C RAD51D RAD52 RAD54B
RAD54L RAD9A RAD9B RAE1 RAET1G RAET1L RAG1 RAI1 RAI14 RALA RALB RALBP1 RALGAPA1 RALGAPA2 RALGAPB RALGDS RALGPS1 RALGPS2 RALY RAMAC RAN RANBP1 RANBP10 RANBP17 RANBP2
RANBP3 RANBP6 RANBP9 RANGAP1 RANGRF RAP1A RAP1B RAP1GAP RAP1GDS1 RAP2A RAP2B RAP2C RAPGEF1 RAPGEF2 RAPGEF3 RAPGEF4 RAPGEF5 RAPGEF6 RAPGEFL1 RARA RARG RARS1 RARS2 RASA1 RASA4B
RASAL2 RASD1 RASEF RASGEF1B RASGRF1 RASGRF2 RASGRP1 RASGRP2 RASL10B RASL11A RASSF1 RASSF3 RASSF4 RASSF5 RASSF6 RASSF7 RASSF8 RAVER1 RAVER2 RB1 RB1CC1 RBAK RBAK-RBAKDN RBBP4 RBBP5
RBBP6 RBBP7 RBBP8 RBBP9 RBCK1 RBFA RBFOX2 RBIS RBKS RBL1 RBL2 RBM10 RBM11 RBM12 RBM12B RBM14 RBM15 RBM15B RBM17 RBM18 RBM19 RBM20 RBM22 RBM23 RBM24
RBM25 RBM26 RBM27 RBM28 RBM3 RBM33 RBM34 RBM38 RBM39 RBM42 RBM45 RBM47 RBM48 RBM4B RBM5 RBM6 RBM7 RBM8A RBMS1 RBMS3 RBMXL1 RBMXL2 RBP1 RBP4 RBPJ

Transcription factor: ETV5 (ETS variant transcription factor 5)
